Organism: Homo sapiens
Source: miEAA, TAM Function precursor

microRNAs (9):
- hsa-mir-122
- hsa-mir-186
- hsa-mir-200a
- hsa-mir-200b
- hsa-mir-21
- hsa-mir-27b
- hsa-mir-429
- hsa-mir-451a
- hsa-mir-451b

microRNA set: Carbohydrate Metabolism
